Transcription factor: NOBOX (NOBOX oogenesis homeobox)
Species: Homo sapiens
Database: DoRothEA, low-confidence levels D and E
Confidence scale: A (highest, curated) to E (lowest, predicted from motifs or co-expression)

Confidence E, positive mode of regulation (544):
ABCA10, ABCC11, ABCG1, ABHD16B, ABTB3, ACACA, ACSM1, ADCK1, ADGRF5, ADGRL3, ADTRP, AIFM2, AKNAD1, AKT2, ALLC, AMIGO2, ANAPC15, ANAPC4, ANKFN1, ANKRD28, ANKRD40, ANKRD54, ANXA10, AOAH, APOLD1,
APP, ARFGEF3, ARHGEF18, ARID4B, ARL2BP, ARL4A, ARMC8, ARSF, ASB11, ASB15, ASB8, ASCL3, ATM, ATP11B, ATP6AP1L, ATXN1, AVPR1A, B9D2, BCOR, BICD1, BLTP1, BNC2, BRINP2, BSPRY, BTBD3,
C11orf96, C3orf62, C9orf72, C9orf78, CAMTA1, CARD10, CAV1, CAV2, CCDC169, CCDC169-SOHLH2, CCDC171, CCDC174, CCDC3, CCDC89, CCDC91, CCL15, CCNB3, CCND1, CD300LG, CDC25B, CDC27, CDCA2, CDH8, CDHR1, CDIN1,
CDK14, CDK8, CDS1, CEP290, CEP295, CEP350, CFAP61, CFAP65, CHKB, CHRNE, CHURC1, CHURC1-FNTB, CLCF1, CLDN2, CLK3, CLLU1, CLTCL1, CNOT1, CNOT3, COBLL1, COG5, COL10A1, COL3A1, COLQ, COPA,
COQ10B, CPNE1, CPQ, CRB1, CRBN, CREBRF, CRPPA, CSN3, CSNK1G1, CSTF2T, CTIF, CXCR6, CYB5B, DCAF11, DCDC2, DCPH1, DCTPP1, DCUN1D5, DDX11, DDX3Y, DEFB128, DEFB132, DENND1A, DEPDC1B, DLG2,
DLG3, DNAAF9, DNAI3, DNAJC2, DNASE1, DPP10, DRGX, DSG1, DUSP26, DYNC2LI1, EIF5, ELF3, ELL2, ELMO1, EMB, ENOX1, ENTREP1, EPB41, EPYC, ERC2, ERG, ERMAP, ERN2, ETF1, EYA1,
FAM117A, FAM186A, FAM53B, FANCD2, FAT4, FBXL13, FCAMR, FER, FGF3, FLNA, FN1, FOXA1, FSHB, G6PC2, GABRA4, GABRG1, GAPVD1, GAS7, GCM1, GDI2, GIP, GLB1L3, GNG2, GOLT1B, GOPC,
GPBP1, GPR179, GRM4, GSK3B, GSPT2, GSTK1, GUF1, H2AC11, H2AC8, H2BC5, HDAC9, HDHD2, HECTD1, HECTD4, HEPACAM, HEPH, HFE, HIVEP3, HOXB8, HOXD4, HTRA4, IBTK, IFT70A, IGSF5, IL11RA,
IL18, IL23R, ITGB1BP2, IVD, JMJD1C, KARS1, KAT7, KCNAB1, KCNJ8, KCNN3, KCTD1, KCTD4, KCTD6, KDM1B, KIAA0319, KIAA1217, KIAA1586, KIF18B, KIF5B, KIF6, KMT2C, KRT25, KRT79, KRT86, KRTAP1-5,
KRTAP11-1, KRTAP19-5, KRTAP4-3, L3MBTL4, LCA5L, LGI4, LMO2, LMO3, LPAR4, LPAR6, LPXN, LRRC37A, LRRC37A2, LRRC7, LRRC70, LTBP4, MAGEE1, MAGEF1, MAGI2, MAP3K7CL, MAP7, MAP7D3, MAPK8, MAST4, MAT2A,
MBTPS2, MDGA1, MED14, MED6, MEIS1, MFSD12, MGA, MGRN1, MID1, MID2, MKKS, MLKL, MLLT6, MMS22L, MOBP, MON1B, MOS, MPP7, MPPED2, MRPL51, MRRF, MSGN1, MTDH, MTRNR2L10, MTSS1,
MX2, MYH3, MYH9, MYO18B, MYO3B, MYOM1, NANOGNB, NASP, NAV3, NBAS, NCAPD2, NDUFC1, NETO2, NEU1, NIPA2, NKTR, NME9, NOPCHAP1, NQO1, NRCAM, NRG3, NRL, NUBPL, NUDCD3, NUMB,
NUP98, NXT2, OCLN, OGDHL, OGT, ONECUT1, OPN5, OR10G9, OR12D3, OR13A1, OR4A47, OR52E2, OR5M10, OR6C3, OSCAR, OSCP1, OVCH2, OXR1, P2RY13, P4HB, PAK4, PANK1, PAPOLG, PARP11, PARP2,
PATJ, PAXBP1, PC, PCBD1, PCBP2, PCDH11Y, PCDH15, PCSK5, PCYOX1L, PDE4D, PDIA3, PDZD2, PEX12, PF4, PFKM, PIK3CD, PIP4K2B, PIR, PITX2, PLAA, PLEKHH3, PLP1, POLR3B, POU6F2, PPARGC1A,
PPP1R36, PPP1R8, PPP4R1, PRAMEF12, PRDM12, PRG4, PRKG1, PRLR, PRP4K, PRPF8, PRR13, PRSS3, PSAT1, PSMG1, PTMS, PTP4A2, PTPN13, PTPRA, PYROXD2, QTRT2, RAB38, RAB3GAP1, RAB41, RAB4B, RABGEF1,
RABL3, RALGAPB, RAPGEF3, RBFOX2, RBMS1, RCBTB2, RCOR3, RECQL, REX1BD, RFX3, RHAG, RHOBTB3, RIMS2, RMDN2, RNF150, RNF43, ROBO1, RPP21, RPRD1A, RSAD2, RSL24D1, RTTN, SARAF, SCAI, SCIMP,
SDC2, SEC16B, SEC61A1, SEL1L, SEL1L3, SEMG2, SENP6, SERPINB7, SETDB2, SFMBT1, SH3TC2, SHCBP1, SHROOM3, SLAIN1, SLC13A2, SLC14A2, SLC17A1, SLC17A2, SLC24A4, SLC27A6, SLC35D1, SLC35F4, SLC7A7, SLC9B2, SLX4IP,
SMARCA2, SMARCE1, SMC6, SNTG1, SNX10, SOCS6, SOX3, SPAG9, SPIC, SRP54, SRSF11, ST3GAL4, STAC, STAMBP, STIM2, STRA6, STT3A, SUCLG2, SYNE1, TAAR5, TAF1A, TAS2R7, TASL, TBC1D1, TBC1D10A,
TBC1D12, TBC1D32, TBCCD1, TCF4, TCHH, TDRD3, TECTA, TEK, TENM2, TESK2, TGFBI, THOC5, TINAG, TLCD4, TLE4, TLK2, TLX2, TMEM11, TMEM161A, TMEM18, TMEM256, TMEM260, TMEM45B, TMEM62, TMEM69,
TMEM91, TNRC18, TNRC6A, TNRC6C, TOMM40, TOMM70, TRAF3IP2, TRDMT1, TRIM38, TRIT1, TRO, TRPC4AP, TRPC6, TSGA13, TTC14, TTC17, TTC7A, TTLL1, TTLL5, TTN, TUBGCP4, U2AF1, UBR3, UFM1, UGT1A1,
UGT2B15, UGT2B17, UNC13C, UNC5CL, UNC5D, USO1, USP20, USP9Y, UVRAG, VAPB, VCX2, VCX3A, VCX3B, VEPH1, VPS39, VPS45, VPS54, VRK2, WDPCP, WDR27, WDR35, WRAP53, WRN, XBP1, ZBTB17,
ZBTB18, ZBTB20, ZFP64, ZMPSTE24, ZMYM2, ZNF142, ZNF382, ZNF551, ZNF556, ZNF577, ZNF596, ZNF638, ZNF691, ZNF776, ZNF92, ZNG1E, ZPLD1, ZSCAN9, ZSWIM8
